ovulation cycle (GO:0042698)
Homo sapiens, miEAA, GO Annotations indirect mature

microRNAs (102):
- hsa-miR-6511a-5p
- hsa-miR-6780a-5p
- hsa-miR-6086
- hsa-miR-3663-5p
- hsa-miR-4435
- hsa-miR-6756-3p
- hsa-miR-485-5p
- hsa-miR-518f-3p
- hsa-miR-548c-3p
- hsa-miR-1910-3p
- hsa-miR-6872-3p
- hsa-miR-6884-5p
- hsa-miR-1827
- hsa-miR-377-5p
- hsa-miR-518d-3p
- hsa-miR-6502-3p
- hsa-miR-4433a-3p
- hsa-miR-887-5p
- hsa-miR-30b-3p
- hsa-miR-4716-5p
- hsa-miR-1228-3p
- hsa-miR-149-3p
- hsa-miR-6788-5p
- hsa-miR-1273h-5p
- hsa-miR-3612
- hsa-miR-3122
- hsa-miR-6761-5p
- hsa-miR-6516-5p
- hsa-miR-4786-5p
- hsa-miR-4691-5p
- hsa-miR-3065-3p
- hsa-miR-4649-3p
- hsa-miR-3929
- hsa-miR-149-5p
- hsa-miR-4755-3p
- hsa-miR-5089-5p
- hsa-miR-518b
- hsa-miR-619-5p
- hsa-miR-450a-1-3p
- hsa-miR-6779-5p
- hsa-miR-6785-5p
- hsa-miR-1288-5p
- hsa-miR-455-3p
- hsa-miR-3127-3p
- hsa-miR-6765-5p
- hsa-miR-22-3p
- hsa-miR-4635
- hsa-miR-4668-3p
- hsa-miR-3667-3p
- hsa-miR-125b-5p
- hsa-miR-518c-3p
- hsa-miR-4728-5p
- hsa-miR-7158-3p
- hsa-miR-658
- hsa-miR-7111-3p
- hsa-miR-5580-5p
- hsa-miR-3689c
- hsa-miR-4732-3p
- hsa-miR-6807-5p
- hsa-miR-548s
- hsa-miR-665
- hsa-miR-25-5p
- hsa-miR-588
- hsa-miR-3197
- hsa-miR-6871-3p
- hsa-miR-6792-3p
- hsa-miR-877-3p
- hsa-miR-6883-5p
- hsa-miR-518a-3p
- hsa-miR-4705
- hsa-miR-6780a-3p
- hsa-miR-4695-5p
- hsa-miR-6799-5p
- hsa-miR-7160-5p
- hsa-miR-4537
- hsa-miR-4701-5p
- hsa-miR-30c-2-3p
- hsa-miR-650
- hsa-miR-3689b-3p
- hsa-miR-197-3p
- hsa-miR-3187-3p
- hsa-miR-4257
- hsa-miR-6499-3p
- hsa-miR-6888-5p
- hsa-miR-7106-5p
- hsa-miR-6840-3p
- hsa-miR-4781-3p
- hsa-miR-4478
- hsa-miR-6881-3p
- hsa-miR-7112-5p
- hsa-let-7a-5p
- hsa-miR-2467-3p
- hsa-miR-6513-5p
- hsa-miR-30c-1-3p
- hsa-miR-4455
- hsa-miR-3689a-3p
- hsa-miR-6131
- hsa-miR-4683
- hsa-miR-3913-5p
- hsa-miR-518e-3p
- hsa-miR-203b-3p
- hsa-miR-6506-5p
